Set: TP53-18474530-U2OS-human
Species: Homo sapiens
Database: Harmonizome dataset ChEA Transcription Factor Binding Site Profiles
Study: PMID:18474530
Set type: transcription factor binding site profile
Association: gene-transcription factor binding site profile associations from low-throughput or high-throughput transcription factor functional studies
Measurement: association by data aggregation

Genes (824):
GSG1, CTXN3, TGS1, DBNDD1, TSPAN14, EDDM3A, MAPK9, GLI3, PRSS12, ABRA, CD86, TRIP10, RAB3A, DNAH14, MYO3B, NF2, PXDC1, SLC44A3, SKA3, GCNT2, DRD5P1, C1orf141, CELF2, TRIM22, ANKH,
DKK1, CITED2, TBX18, REXO1L1P, MAD1L1, CDH11, C1QL2, DHRS2, CHD2, LINGO2, SLC2A1, ENC1, BPGM, FBXO22, CYP3A4, GNPDA1, IFT74, SLC10A2, OR52K3P, TSPAN11, SRSF3, LOXHD1, ASCC3, ADRA1D, SSR1,
ACTL7B, FAT3, KCNH8, CHN2, ICA1, RRAD, NTSR2, DLGAP2, LRP12, PSG5, ID3, MEX3B, PLXNA2, OSBPL9, COL1A1, TPO, BMP8A, LCOR, IP6K2, TEAD1, FAM3A, PLK2, ZNF608, WDR43, TPRG1,
MAP2K6, CDC50A, DERL3, ASB1, SEMA3E, CCN6, MTAP, ITGA6, FHL2, SNX7, FIGN, ACER2, ZPLD1, FRMPD2, ZNF219, HSPA4L, ADGRB3, KPNA1, ITM2A, TRIM29, SLC6A11, EYA2, SLC39A14, WDFY4, PPFIBP1,
BTG4, EID1, SLC2A13, KCTD16, TBK1, NHLRC1, ANKRD17, GSTZ1, CCND2, IRX1, DNAH5, CDH13, TANC2, RANBP3L, USP15, LRRC18, MSGN1, ACBD5, ICOS, ATP1B1, KCNQ3, LALBA, RYBP, CLDN1, ALDH3A1,
BAX, NSF, KHDRBS3, RNASE7, PPP1R3C, PLB1, DMTN, LAMP1, TMPRSS11F, SDC4, ACTA2, EEF2KMT, AKR1B10, PIWIL4, FST, HAAO, PRDM1, C11orf24, GARIN2, BPESC1, ARHGAP15, SNX5, IGFL2, TSN, SOFU1,
POPDC2, ARL17A, AMIGO2, CAVIN2, PRKCE, PNLIPRP2, TSPEAR, DSE, AXL, VWC2, NCOA1, RPS17, REXO1L6P, NRP2, ZC3H7A, MRPS23, ALK, RPS27L, EPAS1, FRY, CYP26B1, TCF12, SGPP1, CYRIA, CYP3A7,
APLNR, EPHA3, ZNF397, ST6GALNAC5, KCNN4, FRMD6, HACD2, ARSJ, CXCR4, TP53INP1, TASOR, DMAP1, FBLN1, PSD3, GCNT3, TRIM36, ORM1, REV3L, BBS12, RNF185, MAPK4, MRGPRE, TMEM132C, SGIP1, PRPF40A,
BTG1, IRAG2, PCSK9, TLR3, FSIP1, TPK1, KITLG, ANXA2, PGRMC2, BTBD10, TTC12, EFNA5, GALNT17, CEP170P1, ABCA13, ZFAND5, IL9R, KYNU, ZFP64, SUMO4, TPTE, SNX19, CYP4F3, RRM2B, STEAP3,
CSF1R, LRATD1, NTRK2, TLE1, CCDC60, NANOS1, PTP4A1, ITFG1, NTPCR, MOB3C, NIPAL3, BTG3, AIG1, DDIT4, FNDC1, INPP5B, TRPV4, ABCA12, WNT7A, NOTCH1, RAB3GAP2, LCA5, SEMA3C, GPC3, SNX16,
P2RY6, ADAMTSL1, EMC2, PPP1R2C, NEGR1, CAPN2, HSBP1, CCND1, RASL11B, PCDH7, CCBE1, ZNF516, SPTSSA, SMAD5, RGS16, TOB1, PRB4, FOXP1, PSMD3, RBM43, KRT17, CLIC6, ADAM30, LRATD2, YTHDC2,
SNTB1, JCAD, TNFRSF10B, THNSL1, ADORA2B, CLRN3, ERCC4, PCNX2, DKK2, BMP7, TMEM183A, PAX5, GPC6, ALLC, SRSF5, SPACA7, FGFR2, MANBA, PHF14, TMSB4XP8, KCNH5, LUC7L2, LINC00474, EPHB2, CSF2,
ACKR2, EXOC2, PEX5L, GALNT5, CYP51A1, MAPK10, CDH8, ATG4A, BORCS5, INTS6L, IER5, OSR1, PARD3B, PSEN2, CAMK2G, VWCE, GMNN, NPFFR2, ITPRID1, NHS, BCL11B, PSG11, LZTS1, SCAMP1, SPMIP9,
FAM91A1, RFX7, SACK1C, CCDC121, GPR12, MBTPS1, PER2, KIAA0040, FAM13C, RGS6, MRPS28, GUCA1C, ID2, NT5DC4, NTN1, DIO2, CHD9, ACKR3, SNORD53, DCP2, MECOM, PANK2, ASAP1, KRT80, HHAT,
SLC38A6, OSBPL3, C12orf42, TNR, FCHO2, SYT16, ZFHX3, THOC3, FAH, DCUN1D3, LRRC7, TRAM2, ADAMTS20, SEC16B, SEMA3A, NEFL, OGFOD2, PTPRU, SLC15A1, NGF, PDGFC, TNFSF10, JAG1, PCNX1, CD109,
LCAT, ARID5B, NAPG, RBM12B, RTL5, DCP1B, TCERG1L, MTERF1, KDM5C, AVPR1A, RUNX3, PRIM2, RNF133, SH2D4B, NEUROD6, FOSL2, CDKN1A, GPR87, ALCAM, FOXN3, CMTM7, DYNLT1, SNORD58B, SMARCA1, GARIN4,
RAB22A, BMP2, TBX2, MTNR1B, NDUFB9, TYMSOS, FITM2, TAB2, ST6GAL2, POLR2M, ANKRD10, TIMM21, C7orf25, ZMAT3, HPSE2, MRPL27, KRTAP19-1, CCNG2, PALMD, NXNL1, LBX1, FRS3, ZMAT4, DNM3, FGF2,
CPEB2, ADRB2, ALDH1A1, THBS2, LRIG3, ZCCHC2, PCP4, P3H2, UBE2E3, NLGN1, ANKRD2, MDM4, RORA, KIF2A, C1QBP, ETNPPL, MICA, REXO1L5P, TLK1, TRIM66, SRGAP1, XPR1, TET2, DNAJB2, AJAP1,
OCIAD1, TIGAR, SOD3, TMED5, PLEK, TMEM64, F2R, KCNMA1, SPTAN1, C4B, HNRNPUL1, IGFBP5, CDC42EP3, TTC39C, MAMDC2, TGFBI, IL1B, HGF, MYC, GOLGB1, CELA3A, CLDN23, RHEB, MPPED2, NECTIN1,
CHL1, RPS4X, CHST9, ATXN3, COA7, HSPB3, CASKIN1, FCAMR, QKI, NOS1AP, COX7A2P2, GRHL3, SPATA31B1P, WWC1, AP1S3, DPH6, MMP2, CIMAP3, NAB2, RNF182, RHOC, FOXL1, PDLIM3, CHMP3, REEP4,
SCAF11, FZD8, GNAI1, PYHIN1, RAPGEF2, TSPAN12, TMEFF2, S100A2, UNC5D, NOM1, PLK3, IFNG, CD180, HROB, OTOP1, FZD1, SPMIP3, AHSP, C4orf33, PISD, DGKE, API5, FABP5, KCNK1, IL7,
LINC02901, SYT8, LAPTM5, ADRB1, BHLHE40, OC90, HS6ST2, BLOC1S2, PTPRM, GADD45A, CDC14A, UGT2B7, TMEM45B, SORCS3, DAB1, RCC2, CCDC185, RAP2B, ETV3, EDN2, EPHA4, FTHL17, PLPP1, HAO2, SLFNL1,
LAMA1, GMPR, KCNN3, CTBP2, XYLT1, AMOTL1, LRCH1, ANKRD7, UPP2, HES2, HCRTR2, CPEB4, SUSD6, DLL1, DPYSL2, DRD2, PCNA, RTN4, DDHD1, COBL, FAT2, RBM14, ZNF236, CASZ1, SLC12A7,
CD96, KDM4A, TCP11L1, PSMB1, ARHGAP30, TCHH, ARRDC3, CEP85L, IRF2BP2, MTA2, SRP14, TLL1, MAP3K1, IL19, NPR3, CALD1, CCR7, FAM20A, PDP1, PLD5, EPSTI1, RBMS1, CACNA1C, CD83, ADGRB2,
NOD1, PSG8, DDB2, MDM2, TP53TG1, IL21R, CHAC2, CEP83, PPM1D, PAX9, LTBP1, POLH, KCNK9, SPANXN2, JPH1, CCNK, PSTPIP2, TRIAP1, NUAK1, CCM2, NDUFS6, ANK3, CYTH1, PTPN11, DHRS3,
RNF152, ZBED5, RUNX1, NBN, MAP3K12, BMPER, PLAAT4, EVX2, LRRIQ3, FRYL, AUTS2, GRID2, PARD6B, IGFBP7, NID1, DCT, MPP7, THRB, SELENOH, TMEM182, NPL, LIFR, CDH17, PLXNB1, MAP6D1,
SFSWAP, ZNF658B, PJA2, MTHFD1L, COX4I2, DUX4L8, SOX1, INSIG2, FOXF1, BAIAP2L1, FADS2, MOB3B, SARS1, LAMA2, CENPE, KCNC2, PSG1, SLC10A7, PLAC8, POLR1F, CCL28, NUAK2, PHYHIPL, ASPA, RGMA,
CSMD1, SFMBT2, CEP170, COBLL1, MICAL2, EHF, EDA2R, ELAVL2, PSAT1, BICD1, MGAT3, INIP, THSD4, CPA2, AEN, CALR, FASTKD3, CKM, TAC3, AKAP6, THSD7B, PTPN14, NDST4, FDXR, VPS41,
DYRK3, CBLN1, CDH18, ATP6V0A4, HDAC9, ZNF337, GDNF, COA6, ARHGAP25, GASK1B, CD36, ST3GAL5, YBX3, PIP5K1B, GNRH1, HNRNPLL, GRIK2, MYH13, BCAS2, MOCS2, SCN2A, TRIM55, EVC, SLC2A12, FAM20B,
PIK3R3, ENPP7, SERTAD2, DHRS7, POSTN, SELENON, GOLIM4, ALOX5, ME3, NR3C1, AFF3, S100A10, EPHA2, CNOT11, KCNJ8, BIRC8, AGAP1, CCDC170, PCSK2, TRIM42, PTGFRN, CPN2, TEPSIN, CEP112, METAP1,
DENND2D, MGAT5, COL6A3, GPR26, EPHA5, CYP2C9, PABIR1, KBTBD12, MLKL, SLC30A1, E2F7, NNMT, PON3, BNC2, ACTN1, TM7SF3, TGFA, CYP4F2, SYNE1, DTWD1, STARD4, SEMA6A, KLF3, MUC19, TEX13A,
LIPG, DAPK1, HP1BP3, PAPOLA, TES, INCENP, RYR3, PLPP4, RAD51C, CHCHD2P9, CYP26A1, TUBB6, GNAI3, WT1, BBC3, UBE2G2, ADGRF2P, BTG2, NRP1, SPR, HTRA1, ADCY9, GTSCR1, SPATA18, C1GALT1,
HSPA4, KCNK18, ZMIZ2, KLF5, GRIA1, FOXB1, CRYGS, NUCKS1, RPS19, SCGB1A1, MBL2, PLAAT1, SOWAHB, PPP4R3A, TBPL2, GALC, SDCCAG8, KALRN, IGF2BP2-AS1, MAP4K4, CD200, DCSTAMP, HSD17B7P2, RPP38-DT
